Factor: ZBTB2 (zinc finger and BTB domain containing 2) (part 4 of 4)
Species: Homo sapiens
Database: GTRD 20.06
Method: at least one ChIP-seq meta-cluster of the factor in the promoter, -1000 to +100 bp from the transcription start site

Bound genes, continued:
PTPN18, PTPN3, PTPN4, PTPN6, PTPN7, PTPN9, PTPRA, PTPRE, PTPRF, PTPRK, PTPRO, PTPRU, PTRHD1, PTTG1IP, PUDP, PUF60, PUM3, PURA, PURG, PUS10, PUS3, PUS7L, PUSL1, PVRIG, PVT1,
PWP1, PWWP3A, PXDC1, PXK, PXMP2, PXN, PXN-AS1, PXYLP1, PYCARD-AS1, PYCR3, PYGB, PYM1, PYROXD1, QDPR, QKI, QPCT, QPCTL, QRICH1, QSOX1, R3HCC1, R3HDM1, R3HDM2, R3HDM2-DT, RAB10, RAB11A,
RAB11B, RAB11FIP1, RAB11FIP3, RAB11FIP5, RAB12, RAB13, RAB14, RAB17, RAB18, RAB1A, RAB1B, RAB23, RAB26, RAB27A, RAB2B, RAB30, RAB32, RAB33B, RAB33B-AS1, RAB35, RAB35-AS1, RAB37, RAB3D, RAB3IL1, RAB3IP,
RAB3IP-DT, RAB40C, RAB4A, RAB4A-AS1, RAB5B, RAB5IF, RAB6A, RAB7A, RAB8A, RAB8B, RABAC1, RABEP1, RABGAP1, RABGAP1L, RABGEF1, RABGGTA, RABGGTB, RABIF, RAC3, RACGAP1, RACK1, RAD1, RAD18, RAD21, RAD50,
RAD51, RAD51-AS1, RAD51C, RAD51D, RAD52, RAD54B, RAD54L, RAD9A, RADIL, RADX, RAE1, RAET1E, RAF1, RAG1, RAI1, RALB, RALBP1, RALGAPA1, RALGAPB, RALGDS, RALYL, RAMP1, RAN, RANBP17, RANBP2,
RANBP3, RANBP3-DT, RANBP9, RAP1A, RAP1B, RAP1GAP, RAP2C, RAPGEF1, RAPGEF3, RAPGEF6, RARA, RARG, RARS1, RASAL1, RASAL3, RASD1, RASGEF1B, RASGEF1C, RASGRF1, RASGRF2, RASGRP2, RASGRP3, RASL11A, RASSF3, RASSF3-AS1,
RASSF4, RASSF5, RAVER2, RB1CC1, RBAK, RBAK-RBAKDN, RBBP5, RBBP6, RBBP7, RBCK1, RBFOX2, RBIS, RBM12, RBM12B, RBM12B-DT, RBM15, RBM15B, RBM17, RBM18, RBM19, RBM22, RBM23, RBM24, RBM28, RBM3,
RBM39, RBM45, RBM47, RBM48, RBM4B, RBM7, RBM8A, RBMS1, RBMS3, RBMS3-AS3, RBMX2, RBMXL1, RBPJ, RBPJL, RBPMS, RBX1, RCAN2, RCAN2-DT, RCBTB2, RCC1, RCC2-AS1, RCCD1, RCL1, RCN2, RCOR1,
RCOR2, RCOR3, RCVRN, RDH10, RDH13, RDH14, RDH5, RDM1, RDM1P5, RECQL5, REEP5, REG4, REL, REL-DT, RELN, RELT, REPS1, RER1, RERE, RERG, RERG-AS1, RERGL, REST, RETREG3, REV1,
REV3L, REX1BD, REXO1, REXO2, REXO4, REXO5, RFC4, RFESD, RFFL, RFK, RFKP3, RFPL2, RFX2, RFX3, RFX5-AS1, RFXANK, RFXAP, RGCC, RGL1, RGL2, RGMB, RGPD8, RGR, RGS10, RGS14,
RGS20, RGS22, RGS3, RGS4, RGS5, RGS6, RGS9, RHBDD1, RHBDD3, RHBDF1, RHBDF2, RHCE, RHOA, RHOBTB2-AS1, RHOBTB3, RHOC, RHOF, RHOG, RHOQ, RHOT1, RHOT2, RHOU, RHPN1, RHPN1-AS1, RICTOR,
RIDA, RIF1, RIGI, RILP, RIMBP3, RIMS3, RIN1, RING1, RINL, RINT1, RIOK2, RIOX2, RIPK1, RIPOR1, RIPOR2, RIT1, RLF, RMC1, RMDN1, RMI2, RMND1, RMND5A, RMRP, RN7SK, RN7SKP114,
RN7SKP12, RN7SKP152, RN7SKP175, RN7SKP260, RN7SL1, RN7SL160P, RN7SL2, RN7SL209P, RN7SL296P, RN7SL3, RN7SL382P, RN7SL429P, RN7SL444P, RN7SL45P, RN7SL473P, RN7SL521P, RN7SL525P, RN7SL536P, RN7SL564P, RN7SL600P, RN7SL653P, RN7SL688P, RN7SL68P, RN7SL698P, RN7SL700P,
RN7SL719P, RN7SL736P, RN7SL771P, RN7SL774P, RN7SL784P, RN7SL815P, RN7SL823P, RN7SL82P, RN7SL853P, RNA5S17, RNA5SP158, RNA5SP19, RNA5SP237, RNA5SP242, RNA5SP243, RNA5SP273, RNA5SP323, RNA5SP456, RNA5SP490, RNASEH2A, RNASET2, RND1, RND2, RND3, RNF11,
RNF111, RNF121, RNF123, RNF128, RNF130, RNF139, RNF139-DT, RNF14, RNF141, RNF144A, RNF145, RNF146, RNF149, RNF150, RNF152, RNF157, RNF157-AS1, RNF166, RNF187, RNF19B, RNF207, RNF213-AS1, RNF214, RNF215, RNF216,
RNF216P1, RNF220, RNF32, RNF32-DT, RNF34, RNF39, RNF41, RNF43, RNF7, RNFT1, RNFT1-DT, RNFT2, RNLS, RNPEP, RNPS1, RNU1-38P, RNU1-8P, RNU11, RNU12, RNU2-17P, RNU2-37P, RNU4-15P, RNU4-20P, RNU4-24P, RNU4-67P,
RNU4ATAC18P, RNU5A-8P, RNU5B-1, RNU5D-1, RNU5E-1, RNU5E-6P, RNU6-1055P, RNU6-1145P, RNU6-1160P, RNU6-1177P, RNU6-1236P, RNU6-1299P, RNU6-1309P, RNU6-1340P, RNU6-318P, RNU6-400P, RNU6-409P, RNU6-430P, RNU6-433P, RNU6-535P, RNU6-550P, RNU6-559P, RNU6-678P, RNU6-694P, RNU6-709P,
RNU6-743P, RNU6-826P, RNU6-883P, RNU6ATAC, RNU6ATAC19P, RNU7-140P, RNU7-160P, RNU7-194P, RNVU1-19, RNVU1-3, RNY1P11, RNY3P11, RNY4, RNY4P9, RO60, ROBO1, ROBO2, ROBO3, ROM1, ROMO1, ROPN1L, ROR1, ROR2, RP9, RP9P,
RPA2, RPA3, RPAP2, RPAP3, RPGR, RPGRIP1, RPH3AL, RPIA, RPL10, RPL10A, RPL10P8, RPL11, RPL13A, RPL13AP19, RPL13AP21, RPL13P5, RPL14, RPL15, RPL18, RPL18A, RPL19, RPL21, RPL21P25, RPL22, RPL22L1,
RPL23, RPL23AP21, RPL23AP5, RPL23AP79, RPL23AP8, RPL23AP85, RPL26, RPL26L1, RPL26L1-AS1, RPL27, RPL27A, RPL3, RPL30P9, RPL31P63, RPL32, RPL32P22, RPL32P27, RPL32P3, RPL34, RPL34-DT, RPL35, RPL36, RPL36A, RPL36A-HNRNPH2, RPL36AP11,
RPL37A, RPL37A-DT, RPL38, RPL39L, RPL39P28, RPL4, RPL5, RPL5P11, RPL7, RPL7A, RPL7L1, RPL7L1P21, RPL7P3, RPL8, RPL9, RPL9P3, RPLP0, RPLP0P12, RPLP0P2, RPLP2, RPN1, RPN2, RPP14, RPP21, RPP25L,
RPP30, RPP38, RPP38-DT, RPP40, RPRM, RPS12, RPS13, RPS14, RPS15, RPS16, RPS17, RPS19, RPS20, RPS20P28, RPS20P29, RPS23P5, RPS24, RPS26, RPS27L, RPS28, RPS29, RPS2P46, RPS3A, RPS4X, RPS5,
RPS6KA1, RPS6KA2, RPS6KA4, RPS6KB1, RPS6P17, RPS7, RPS9, RPSA, RPSAP17, RPSAP31, RPSAP71, RPTOR, RPUSD1, RPUSD4, RRAD, RRAGA, RRAGC-DT, RRBP1, RREB1, RRM1, RRM2, RRM2B, RRP1, RRP12, RRP1B,
RRP7A, RRP8, RRP9, RRS1, RRS1-DT, RSAD1, RSBN1, RSBN1L, RSF1, RSL1D1, RSL24D1, RSPH14, RSPH3, RSPH4A, RSPO2, RSRC1, RSRC2, RSRP1, RSU1, RTBDN, RTBDN-AS1, RTCA, RTCB, RTF1, RTF2,
RTL10, RTL9, RTN1, RTN2, RTN3, RTN4, RTN4R, RTN4RL1, RTN4RL2, RTP3, RTRAF, RTTN, RUBCN, RUBCNL, RUFY2, RUFY3, RUFY4, RUNDC3B, RUNX2, RUSC1, RUSC2, RUVBL1-AS1, RUVBL2, RWDD2B, RWDD3,
RWDD3-DT, RXRA, RYR2, S100A1, S100A11, S100A13, S100A14, S100A2, S100A6, S1PR1, SAAL1, SACK1D, SACK1G, SAE1, SAFB, SAFB2, SAGE1, SALL4, SAMD10, SAMD11, SAMD13, SAMD14, SAMD4A, SAMD4B, SAMD8,
SAMHD1, SAMM50, SAMSN1-AS1, SAMTOR, SANBR, SAP18P1, SAP25, SAP30BP, SAPCD1, SARS1, SARS2, SART1, SAT1, SAT1-DT, SATB2, SATL1, SAXO2, SAXO3, SAXO5, SAXO6, SAYSD1, SBDS, SBDSP1, SBF1, SBF2-AS1,
SBK2, SBNO1, SCAF11, SCAF8, SCAI, SCAMP1, SCAMP1-AS1, SCAMP3, SCAND1, SCAP, SCARA5, SCARB1, SCARF2, SCARNA11, SCARNA16, SCARNA2, SCAT1, SCG2, SCGB1C2, SCGB2A1, SCGB2A2, SCGB3A1, SCIRT, SCLT1, SCMH1,
SCML1, SCML4, SCN1A, SCN2A, SCN3A, SCN3B, SCN4B, SCN5A, SCN8A, SCNN1A, SCNN1G, SCO1, SCO2, SCPEP1, SCRN2, SCTR-AS1, SDAD1, SDAD1P1, SDC1, SDCBP2, SDCBP2-AS1, SDF2, SDF2L1, SDHA, SDHAF1,
SDHAF2, SDHAF3, SDHAF4, SDHAP1, SDHAP2, SDHAP3, SDHAP4, SDHB, SDHC, SDHD, SDK1, SDK2, SDR39U1, SEC14L1, SEC16A, SEC22B, SEC22C, SEC24B, SEC24C, SEC31A, SEC31B, SEC61B, SEC61G, SEC61G-DT, SEC62,
SECISBP2L, SEH1L, SEL1L2, SEL1L3, SELENOI, SELENOM, SELENOP, SELENOT, SELENOV, SELL, SELPLG, SEM1, SEMA3B, SEMA3C, SEMA3D, SEMA3F, SEMA4B, SEMA4C, SEMA4F, SEMA4G, SEMA5B, SEMA6B, SEMA6C, SENP1, SENP2,
SENP3, SENP8, SEPSECS, SEPTIN11, SEPTIN12, SEPTIN2, SEPTIN4, SEPTIN5, SEPTIN7P2, SEPTIN8, SEPTIN9, SERF2, SERGEF, SERINC1, SERINC3, SERINC4, SERP1, SERPINA11, SERPINA5, SERPINA7, SERPINB1, SERPINB6, SERPINB8, SERPINE1, SERPINE2,
SERPINF1, SERTAD3, SESN1, SESN3, SETBP1, SETD1A, SETD2, SETD4, SETDB1, SETDB2, SEZ6L, SEZ6L2, SF1, SF3A2, SF3A3, SF3B1, SF3B6, SFI1, SFMBT1, SFMBT2, SFN, SFR1, SFRP4, SFRP5, SFSWAP,
SFT2D1, SFXN3, SFXN5, SGCE, SGCZ, SGF29, SGK1, SGMS1, SGPL1, SGPP1, SGSM2, SH2B1, SH2B3, SH2D5, SH2D6, SH3BGRL3, SH3BP1, SH3BP5, SH3BP5L, SH3GL1, SH3GL3, SH3GLB1, SH3GLB2, SH3KBP1, SH3PXD2A,
SH3PXD2B, SH3RF1, SH3RF2, SH3TC1, SH3YL1, SHANK2, SHARPIN, SHC1, SHC4, SHCBP1, SHH, SHLD3, SHMT2, SHOC1, SHQ1, SIAH2, SIDT2, SIGIRR, SIK2, SIK3, SIL1, SINHCAF, SIPA1, SIRAL1, SIRT4,
SIRT5, SKA1, SKA3, SKAP1-AS2, SKIC3, SKIL, SKP1, SLAIN2, SLAMF1, SLAMF8, SLC10A3, SLC10A7, SLC11A1, SLC11A2, SLC12A2-DT, SLC12A4, SLC12A5-AS1, SLC12A6, SLC12A9, SLC12A9-AS1, SLC13A5, SLC14A1, SLC14A2, SLC16A14, SLC16A3,
SLC16A5, SLC16A9, SLC17A3, SLC17A9, SLC18B1, SLC19A1, SLC1A4, SLC22A14, SLC22A16, SLC22A17, SLC22A23, SLC23A1, SLC23A2, SLC24A1, SLC25A1, SLC25A10, SLC25A12, SLC25A15, SLC25A19, SLC25A22, SLC25A24, SLC25A25, SLC25A30, SLC25A36, SLC25A37,
SLC25A38, SLC25A40, SLC25A44, SLC25A45, SLC25A48, SLC25A5, SLC25A5-AS1, SLC25A51, SLC25A53, SLC25A6, SLC26A6, SLC26A8, SLC27A1, SLC27A2, SLC27A4, SLC28A1, SLC29A1, SLC29A3, SLC2A1, SLC2A11, SLC2A2, SLC2A4, SLC2A8, SLC30A5, SLC31A1,
SLC31A2, SLC33A2, SLC34A1, SLC35A4, SLC35B1, SLC35B2, SLC35B3, SLC35D1, SLC35E3, SLC35F1, SLC35F5, SLC35G1, SLC35G2, SLC36A1, SLC36A3, SLC36A4, SLC37A4, SLC38A10, SLC38A2, SLC38A4, SLC38A4-AS1, SLC38A5, SLC38A7, SLC39A1, SLC39A10,
SLC39A11, SLC39A13, SLC39A14, SLC39A3, SLC39A6, SLC39A8, SLC3A2, SLC40A1, SLC41A3, SLC41A3-AS1, SLC44A1, SLC44A4, SLC45A4, SLC45A4-AS1, SLC47A2, SLC48A1, SLC4A1AP, SLC4A2, SLC4A3, SLC4A4, SLC4A5, SLC4A8, SLC4A8-AS1, SLC51A, SLC52A3,
SLC5A10, SLC5A9, SLC60A1, SLC60A2, SLC60A2-DT, SLC61A1, SLC67A1-AS, SLC6A15, SLC6A4, SLC6A6, SLC6A8, SLC75A1, SLC7A10, SLC7A2, SLC7A2-IT1, SLC7A6, SLC7A7, SLC8A2, SLC8B1, SLC9A1, SLC9A4, SLC9A5, SLC9A6, SLC9A7, SLC9D1,
SLCO3A1, SLCO4A1, SLCO4A1-AS1, SLCO5A1, SLCO5A1-AS1, SLFNL1, SLIRP, SLIT1, SLK, SLTM, SLU7, SLX4, SLX9, SMAD2, SMAD4, SMAD5, SMAD6, SMAGP, SMAP1, SMAP2, SMARCA2, SMARCA4, SMARCA5, SMARCAD1, SMARCAD1-DT,
SMARCC1, SMARCC2, SMARCD1, SMARCD2, SMARCD3, SMC4, SMC6, SMCHD1, SMCO4, SMCP, SMG1P5, SMG6, SMG7, SMG7-AS1, SMG9, SMIM12, SMIM13, SMIM14, SMIM14-DT, SMIM22, SMIM29, SMIM5, SMIM7, SMPD2, SMPD4,
SMPD4BP, SMTN, SMTNL2, SMURF1, SMYD3, SMYD4, SNAI1, SNAI3-AS1, SNAP23, SNAP47, SNAP91, SNAPC1, SNAPC4, SNAPC5, SND1, SNHG1, SNHG11, SNHG12, SNHG15, SNHG16, SNHG17, SNHG20, SNHG26, SNHG28, SNHG29,
SNHG3, SNHG32, SNHG33, SNHG7, SNORA13, SNORA14B, SNORA16A, SNORA17A, SNORA17B, SNORA2A, SNORA33, SNORA37, SNORA44, SNORA70J, SNORA74C-1, SNORA74C-2, SNORC, SNORD100, SNORD118, SNORD13P3, SNORD1C, SNORD25, SNORD26, SNORD32A, SNORD33,
SNORD34, SNORD3J, SNORD3P1, SNORD43, SNORD45C, SNORD48, SNORD52, SNORD54, SNRK, SNRNP40, SNRNP70, SNRPA1, SNRPB2, SNRPC, SNRPD1, SNRPD2, SNRPE, SNRPG, SNUPN, SNW1, SNX1, SNX10, SNX10-AS1, SNX11, SNX12,
SNX13, SNX14, SNX15, SNX17, SNX18, SNX19, SNX25P1, SNX33, SNX6, SNX8, SOAT1, SOBP, SOCS2, SOCS2-AS1, SOCS3, SOCS3-DT, SOCS4, SORBS3, SORL1, SORT1, SOS1, SOX13, SOX2-OT, SOX5, SOX6,
SOX8, SOX9, SOX9-AS1, SP140, SP5, SP6, SP7, SP8, SPACA5, SPACA6, SPAG1, SPAG8, SPAG9, SPART, SPAST, SPATA1, SPATA2, SPATA20, SPATA24, SPATA2L, SPATA3, SPATA31F3, SPATA4, SPATA41, SPATA6L,
SPATA7, SPATS2, SPATS2L, SPC24, SPCS2, SPDL1, SPECC1, SPECC1-DT, SPECC1L, SPEF1, SPEF2, SPEG, SPG11, SPG21, SPHK1, SPHK2, SPICE1, SPIDR, SPIN1, SPINK4, SPINT1, SPINT2, SPIRE2, SPMIP4, SPMIP8,
SPNS1, SPO11, SPOCD1, SPOCK1, SPOCK2, SPOP, SPPL2B, SPPL3, SPRED1, SPRED2, SPRTN, SPRY1, SPRY4, SPRYD4, SPRYD7, SPTB, SPTBN4, SPTBN5, SPTLC1, SPTLC2, SPTLC3, SPTSSA, SPTSSB, SRC, SRCIN1,
SRD5A1, SRD5A3-AS1, SREK1, SREK1IP1, SRFBP1, SRGAP1, SRGAP3, SRP54, SRP9, SRPK2, SRPK2P1, SRPRB, SRRM2, SRRM2-AS1, SRRM3, SRRM5, SRSF1, SRSF10, SRSF11, SRSF3, SRSF4, SRSF7, SRSF9, SRXN1, SS18,
SSB, SSBP1, SSBP2, SSBP3, SSBP4, SSC5D, SSH2, SSNA1, SSPOP, SSR4, SSTR2, SSTR5-AS1, SSU72, SSU72-AS1, SSUH2, SSX5, ST3GAL1, ST3GAL3, ST3GAL4, ST3GAL5, ST6GAL1, ST6GALNAC2, ST6GALNAC4, ST7-OT4, ST8SIA1,
STAB2, STAG1, STAG1-DT, STAG2, STAM2, STAP1, STAP2, STAR, STARD10, STARD4, STARD5, STARD6, STARD7, STAT1, STAT2, STAT3, STAT4-AS1, STAT6, STAU2, STC2, STEAP1, STIM1, STIM2, STIM2-AS1, STING1,
STIP1, STK10, STK17A, STK24, STK25, STK26, STK32B, STK32C, STK33, STK4, STK4-DT, STKLD1, STMP1, STOML1, STPG1, STRA6, STRADA, STRN, STRN4, STUB1, STUB1-DT, STUM, STX10, STX16, STX16-NPEPL1,
STX1A, STX2, STX3, STX4, STX7, STX8, STXBP3, STXBP4, STYK1, SUB1, SUDS3, SUFU, SUGCT, SUGP2, SUGT1, SUGT1-DT, SUGT1P3, SULF2, SULT2B1, SULT6B1, SUMF2, SUMO2, SUN1, SUN5, SUOX,
SUPT3H, SUPT5H, SUPT6H, SUPT7L, SURF4, SV2B, SVIL, SVIP, SYCE2, SYCE3, SYCP2, SYMPK, SYN3, SYNC, SYNCRIP, SYNE1, SYNGAP1, SYNGR2, SYNGR4, SYNJ2, SYNM, SYNPO2L-AS1, SYNPR, SYNRG, SYS1,
SYS1-DBNDD2, SYT12, SYT17, SYT5, SYT7, SYT8, SYT9-AS1, SYTL1, SYTL2, SYTL3, SYVN1, SZRD1, TAB1, TAB2-AS1, TAB3, TACC1, TACC2, TACC3, TACR1, TADA1, TAF1, TAF10, TAF12, TAF15, TAF1B,
TAF1C, TAF2, TAF4, TAF6, TAF7, TAF9, TAF9B, TAFA2, TAFA4, TAGAP-AS1, TALDO1, TAMM41, TANK, TAP1, TAP2, TAPT1, TARBP1, TARDBP, TARID, TARS1, TAS1R1, TAS2R2, TASOR2, TASP1, TAT-AS1,
TATDN1, TAX1BP3, TBC1D10A, TBC1D10B, TBC1D13, TBC1D14, TBC1D20, TBC1D23, TBC1D24, TBC1D2B, TBC1D30, TBC1D32, TBC1D3P7, TBC1D4, TBC1D8-AS1, TBC1D9, TBC1D9B, TBCA, TBCB, TBCEL, TBCK, TBL2, TBP, TBX1, TBX10,
TBX21, TBX3, TBX4, TBX6, TCAF2, TCAIM, TCAM1P, TCEA2, TCEANC, TCERG1, TCF12, TCF19, TCF4, TCF7, TCF7L1, TCF7L1-IT1, TCF7L2, TCFL5, TCHP, TCL1A, TCP11L1, TCTA, TCTN1, TCTN3, TDP1,
TDP2, TDRD10, TDRD3, TDRD7, TDRP, TEAD2, TECPR2, TECR, TEDC1, TEKT4, TEN1-CDK3, TENM4, TENT2, TENT4A, TENT4B, TENT5A, TES, TESC, TESK1, TESPA1, TEX14, TEX19, TEX2, TEX261, TEX48,
TEX53, TEX55, TF, TFAM, TFAP4, TFB2M, TFDP1, TFDP2, TFE3, TFEB, TFG, TFR2, TGFA, TGFB1, TGFB1I1, TGFB2, TGFBI, TGFBR3, TGIF1, TGM2, TGOLN2, THADA, THAP10, THAP11, THAP12,
THAP3, THAP5, THAP7, THAP7-AS1, THAP8, THBS1, THBS4-AS1, THEM4, THEM6, THOC1, THOC5, THOC6, THRAP3, THSD4, TIA1, TICAM1, TIE1, TIFA, TIGD1, TIGD2, TIGD4, TIGD5, TIGD6, TIGIT, TIMCC,
TIMM13, TIMM21, TIMM22, TIMM23B, TIMM29, TIMM44, TIMM50, TIMM8B, TIMM9, TINCR, TINF2, TIPARP, TIPE2, TIPIN, TIPRL, TJAP1, TK1, TK2, TKT, TLCD1, TLCD3B, TLCD4, TLCD5, TLDC2, TLE3,
TLK2, TLL2, TLN1, TLN2, TLR1, TLR10, TLR3, TLR6, TM2D3, TM4SF18, TM4SF19-AS1, TM7SF2, TM7SF3, TM9SF2, TM9SF4, TMA7B, TMBIM1, TMBIM4, TMBIM6, TMC1, TMC4, TMC5, TMC7, TMC8, TMCC2,
TMCC3, TMCO4, TMCO6, TMED1, TMED2, TMED4, TMEM100, TMEM105, TMEM106A, TMEM106B, TMEM106C, TMEM108, TMEM109-DT, TMEM114, TMEM115, TMEM116, TMEM117, TMEM120B, TMEM121, TMEM123, TMEM123-DT, TMEM127, TMEM131, TMEM131L, TMEM134,
TMEM135, TMEM140, TMEM141, TMEM143, TMEM14A, TMEM14B, TMEM14B-DT, TMEM14C, TMEM161B, TMEM161B-DT, TMEM167B, TMEM167B-DT, TMEM170A, TMEM170B, TMEM177, TMEM178A, TMEM179B, TMEM18, TMEM18-DT, TMEM184A, TMEM184B-AS1, TMEM185A, TMEM185B, TMEM191A, TMEM201,
TMEM205, TMEM208, TMEM209, TMEM216, TMEM217, TMEM220, TMEM221, TMEM222, TMEM230, TMEM232, TMEM234, TMEM237, TMEM242, TMEM248, TMEM250, TMEM255B, TMEM260, TMEM266, TMEM267, TMEM272, TMEM277P, TMEM35B, TMEM38A, TMEM39B, TMEM41B,
TMEM42, TMEM43, TMEM44, TMEM50A, TMEM50B, TMEM51, TMEM51-AS1, TMEM60, TMEM62, TMEM63A, TMEM63B, TMEM65, TMEM74B, TMEM82, TMEM87A, TMEM87B, TMEM8B, TMEM91, TMEM95, TMEM97, TMF1, TMOD1, TMOD2, TMOD3, TMOD4,
TMPO-AS1, TMPRSS11F, TMSB10, TMSB15A, TMSB15B, TMSB4XP4, TMT1B, TMTC1, TMTC2, TMTC4, TMUB1, TMX1, TMX3, TNFAIP3, TNFAIP8, TNFRSF10A, TNFRSF10A-DT, TNFRSF10B-AS1, TNFRSF10C, TNFRSF11A, TNFRSF11B, TNFRSF12A, TNFRSF14, TNFRSF18, TNFRSF19,
TNFRSF1A, TNFRSF21, TNFRSF8, TNFSF13B, TNFSF8, TNK1, TNK2, TNKS2, TNKS2-DT, TNNI2, TNNT1, TNNT2, TNNT3, TNPO1, TNPO2, TNPO3, TNR, TNRC6C-AS1, TNS1, TNS2, TOE1, TOLLIP, TOLLIP-DT, TOM1L1, TOMM20,
TOMM20L, TOMM22, TOMM40L, TOMM5, TOMM6, TOMM7, TONSL, TOP1, TOP1MT, TOP2A, TOP2B, TOP3B, TOP6BL, TOPBP1, TOR1AIP1, TOR2A, TOR4A, TOX, TOX-DT, TOX4, TP53, TP53BP1, TP53BP2, TP53I11, TP53I13,
TP53I3, TP73, TPBG, TPCN2, TPD52, TPD52L1, TPD52L2, TPGS1, TPGS2, TPH2, TPI1, TPI1P2, TPK1, TPM1, TPM3P9, TPM4, TPPP3, TPR, TPRA1, TPRN, TPST1, TPT1, TPX2, TRA2B, TRABD2B,
TRADD, TRAF3IP2-AS1, TRAF6, TRAIP, TRAJ41, TRAJ42, TRAJ43, TRAJ49, TRAJ61, TRAM1, TRAM2-AS1, TRAPPC12, TRAPPC13, TRAPPC2B, TRAPPC2L, TRAPPC3, TRAPPC5, TRAPPC6A, TRAPPC8, TRAPPC9, TRARG1, TRAV10, TRAV12-1, TRAV12-2, TRAV13-1,
TRAV13-2, TRAV16, TRAV17, TRAV18, TRAV2, TRAV20, TRAV25, TRAV26-1, TRAV29DV5, TRAV3, TRAV30, TRAV32, TRAV35, TRAV36DV7, TRAV39, TRAV40, TRAV41, TRAV5, TRAV6, TRAV8-1, TRAV8-2, TRAV8-3, TRAV8-4, TRAV8-6, TRAV9-2,
TRBV13, TRBV14, TRBV2, TRBV20-1, TRBV20OR9-2, TRBV29-1, TRBV29OR9-2, TRBV5-1, TRBV8-1, TRBV9, TREML4, TREX1, TREX2, TRG-AS1, TRGV1, TRGV2, TRGV3, TRGV4, TRGV5, TRGV5P, TRGV7, TRGV8, TRGV9, TRIB1, TRIB2,
TRIB3, TRIM11-AS1, TRIM14, TRIM15, TRIM23, TRIM24, TRIM25, TRIM26, TRIM28, TRIM29, TRIM3, TRIM33, TRIM37, TRIM38, TRIM39, TRIM4, TRIM45, TRIM46, TRIM47, TRIM59, TRIM61, TRIM65, TRIM7, TRIM8, TRIO,
TRIP10, TRIP12, TRIP4, TRIT1, TRMO, TRMT10A, TRMT11, TRMT112, TRPA1, TRPC2, TRPC4, TRPC4AP, TRPC6P5, TRPM1, TRPM8, TRPS1, TRPT1, TRPV2, TRPV3, TRUB1, TRUB2, TSACC, TSC1, TSC2, TSC22D1,
TSC22D1-AS1, TSC22D2, TSC22D3, TSC22D4, TSEN2, TSEN34, TSEN54, TSFM, TSGA10, TSHR, TSHZ1, TSHZ2, TSKU, TSKU-AS1, TSLIG2, TSLIG3C, TSPAN10, TSPAN12, TSPAN17, TSPAN19, TSPAN31, TSPAN4, TSPAN6, TSPAN7, TSPAN8,
TSPAN9, TSPEAR-AS1, TSPOAP1, TSPOAP1-AS1, TSR1, TSR2, TSSC4, TSSK3, TSTD2, TSTD3, TTBK2, TTC13, TTC14, TTC14-DT, TTC19, TTC21B, TTC22, TTC24, TTC28, TTC28-AS1, TTC32, TTC33, TTC34, TTC39A, TTC39B,
TTC5, TTC9C, TTI2, TTL, TTLL1, TTLL11, TTLL12, TTLL4, TTLL5, TTLL7, TTPAL, TTYH1, TUBA1A, TUBA1B, TUBA1C, TUBA4A, TUBB, TUBB2A, TUBB8, TUBB8P1, TUBD1, TUBG1, TUBGCP3, TUBGCP4, TUBGCP6,
TUFM, TULP3, TVP23B, TWF2, TWF2-DT, TWNK, TWSG1, TWSG1-DT, TXLNA, TXLNB, TXNDC11, TXNDC12-AS1, TXNDC9, TXNL1, TXNL4A, TXNRD1, TYK2, TYRO3, TYSND1, TYW1, TYW2, TYW3, TYW5, TZMP1, U2AF1L4,
U2AF2, U2SURP, U47924.2, UBA1, UBA5, UBA6, UBA6-DT, UBAC2, UBAC2-AS1, UBAP1, UBAP1L, UBAP2, UBAP2L, UBASH3B, UBB, UBC, UBE2D3, UBE2E1, UBE2E3, UBE2F, UBE2G1, UBE2I, UBE2J2, UBE2K, UBE2L6,
UBE2M, UBE2O, UBE2Q1, UBE2Q2P1, UBE2Q2P12, UBE2Q2P6, UBE2R2, UBE2S, UBE2V1, UBE2V1P4, UBE2V1P7, UBE2Z, UBE3A, UBE3B, UBE3C, UBE3D, UBE4A, UBE4B, UBFD1, UBIAD1, UBL7, UBL7-DT, UBN2, UBOX5, UBQLN1,
UBQLN2, UBQLN4, UBR2, UBR3, UBR4, UBR7, UBTD1, UBTF, UBXN10, UBXN2A, UBXN2B, UBXN4, UBXN7, UCHL3, UCHL5, UCK1, UCK2, UCKL1, UCN2, UFSP1, UGDH, UGDH-AS1, UGGT1, UGGT2, UGP2,
UGT2B15, UGT2B17, UIMC1, ULBP3, UNC119, UNC13D, UNC45A, UNC5CL, UNC93B1, UNG, UNK, UNKL, UPF1, UPF2, UPF3A, UQCC1, UQCC2, UQCR11, UQCRB, UQCRB-AS1, UQCRC1, UQCRFS1-DT, UQCRQ, URGCP, UROD,
UROS, USB1, USF1, USF2, USH1G, USHBP1, USO1, USP13, USP15, USP2, USP2-AS1, USP21, USP22, USP3, USP30, USP32, USP36, USP37, USP38, USP39, USP4, USP42, USP43, USP44, USP45,
USP48, USP51, USP53, USP54, USP7, UST, UTP11, UTP15, UTP18, UTP20, UTP23, UTP25, UTP3, UTP4, UTP6, UTRN, UTS2B, UVSSA, UXS1, VANGL1, VAPB, VARS1, VARS2, VASP, VAV1,
VAV2, VAX2, VCF1, VCF2, VCPIP1, VDAC1P9, VDAC2, VDR, VEGFA, VESTAR, VEZT, VGF, VGLL2, VGLL4, VHL, VILL, VIM-AS1, VIPR1, VIRMA, VIRMA-DT, VIT, VKORC1, VLDLR, VLDLR-AS1, VMA22,
VN1R38P, VNN3P, VOPP1, VPS13A, VPS13B, VPS13B-DT, VPS13C, VPS13D, VPS16, VPS18, VPS26A, VPS26B, VPS26C, VPS33A, VPS35, VPS35L, VPS36, VPS37A, VPS37D, VPS41, VPS45, VPS4A, VPS4B, VPS51, VPS54,
VPS72, VPS8, VPS9D1, VRK3, VRTN, VSIG1, VSIG10, VSIR, VSTM2A, VSTM2L, VSX1, VTA1, VTI1A, VTI1B, VTN, VWA7, VWCE, VWDE, VXN, WAC, WARS2, WAS, WASF2, WASH3P, WASHC5,
WBP2, WBP4, WDFY2, WDFY3, WDFY3-AS2, WDHD1, WDR12, WDR13, WDR17, WDR18, WDR19, WDR25, WDR27, WDR3, WDR33, WDR37, WDR38, WDR4, WDR41, WDR43, WDR45, WDR45B, WDR5, WDR5B, WDR5B-DT,
WDR6, WDR62, WDR64, WDR7, WDR70, WDR73, WDR81, WDR82, WDR83, WDR83OS, WDR89, WDR90, WDTC1, WEE2-AS1, WFDC1, WFDC2, WFDC3, WHR1, WIPF1, WIPF2, WNK4, WNT1, WNT10A, WNT10B, WNT2B,
WNT5A, WNT5A-AS1, WNT7A, WRAP53, WRN, WRNIP1, WSCD1, WSCD2, WT1, WT1-AS, WTAPP1, WWC1, WWC2-AS2, WWOX, WWP1, WWP2, WWTR1, XIST, XKR4-AS1, XKR9, XNDC1N, XPNPEP1, XPO4, XPO5, XPO7,
XPR1, XRCC1, XRCC2, XRCC5, XRCC6, XRRA1, XTBD1, XXYLT1, XYLB, XYLT1, YAF2, YAP1-DT, YARS1, YARS2, YBEY, YDJC, YEATS4, YIPF2, YIPF5, YIPF6, YIPF7, YJU2, YJU2B, YLPM1, YME1L1,
YTHDC1, YTHDC2, YTHDF1, YTHDF2, YTHDF3, YTHDF3P1, YWHAE, YWHAG, YWHAH, YWHAZ, Y_RNA, Z82214.1, Z82244.2, Z83839.2, Z93241.1, Z93930.2, Z93930.3, Z95114.4, Z97205.1, Z97653.1, Z98752.4, ZAR1L, ZBBX, ZBED11, ZBED3-AS1,
ZBED5, ZBED5-AS1, ZBED8, ZBTB11, ZBTB14, ZBTB16, ZBTB17, ZBTB20, ZBTB21, ZBTB33, ZBTB34, ZBTB35, ZBTB37, ZBTB38, ZBTB39, ZBTB4, ZBTB41, ZBTB42, ZBTB43, ZBTB45, ZBTB49, ZBTB5, ZBTB7B, ZBTB7C, ZC2HC1C,
ZC3H10, ZC3H11A, ZC3H12A, ZC3H12C, ZC3H12D, ZC3H14, ZC3H15, ZC3H3, ZC3H4, ZC3H6, ZC3H7A, ZC3H7B, ZC3H8, ZC4H2, ZCCHC24, ZCCHC4, ZCCHC7, ZCCHC8, ZCCHC9, ZCWPW1, ZCWPW2, ZDHHC1, ZDHHC11, ZDHHC12, ZDHHC17,
ZDHHC18, ZDHHC19, ZDHHC24, ZDHHC5, ZDHHC6, ZDHHC7, ZDHHC8, ZDHHC8BP, ZDHHC9, ZEB2, ZEB2-AS1, ZFAND1, ZFAND4, ZFAT, ZFHX3, ZFP14, ZFP36L1, ZFP57, ZFP62, ZFP64, ZFP69B, ZFR, ZFTRAF1, ZFX, ZFX-AS1,
ZFYVE1, ZFYVE16, ZFYVE19, ZFYVE27, ZFYVE9, ZGPAT, ZGRF1, ZHX3, ZIM2-AS1, ZKSCAN2, ZMIZ1, ZMIZ1-AS1, ZMIZ2, ZMYM1, ZMYM2, ZMYM3, ZMYM4, ZMYND10, ZNF114, ZNF12, ZNF133, ZNF14, ZNF141, ZNF143, ZNF146,
ZNF165, ZNF169, ZNF17, ZNF174, ZNF175, ZNF180, ZNF182, ZNF184, ZNF185, ZNF19, ZNF20, ZNF212, ZNF213, ZNF213-AS1, ZNF217, ZNF219, ZNF221, ZNF224, ZNF23, ZNF232, ZNF232-AS1, ZNF234, ZNF236, ZNF248, ZNF25,
ZNF25-DT, ZNF250, ZNF251, ZNF256, ZNF268, ZNF271P, ZNF274, ZNF276, ZNF277, ZNF280B, ZNF280C, ZNF280D, ZNF282, ZNF285, ZNF286A, ZNF287, ZNF292, ZNF3, ZNF30, ZNF319, ZNF329, ZNF335, ZNF337, ZNF337-AS1, ZNF33B,
ZNF34, ZNF341, ZNF343, ZNF346, ZNF354A, ZNF37BP, ZNF385A, ZNF385C, ZNF398, ZNF408, ZNF41, ZNF416, ZNF417, ZNF419, ZNF420, ZNF423, ZNF425, ZNF432, ZNF436, ZNF436-AS1, ZNF438, ZNF439, ZNF440, ZNF442, ZNF443,
ZNF444, ZNF449, ZNF451, ZNF460, ZNF462, ZNF473, ZNF474-AS1, ZNF475, ZNF48, ZNF483, ZNF487, ZNF490, ZNF491, ZNF497, ZNF511, ZNF516, ZNF526, ZNF536, ZNF540, ZNF541, ZNF542P, ZNF544, ZNF547, ZNF548, ZNF551,
ZNF554, ZNF555, ZNF559, ZNF559-ZNF177, ZNF561, ZNF561-AS1, ZNF565, ZNF567, ZNF568, ZNF571, ZNF572, ZNF576, ZNF580, ZNF581, ZNF582, ZNF582-DT, ZNF583, ZNF587, ZNF587B, ZNF589, ZNF592, ZNF593, ZNF594, ZNF594-DT, ZNF596,
ZNF607, ZNF608, ZNF610, ZNF611, ZNF613, ZNF615, ZNF616, ZNF620, ZNF627, ZNF628, ZNF638, ZNF639, ZNF644, ZNF652, ZNF653, ZNF668, ZNF670, ZNF670-ZNF695, ZNF674, ZNF674-AS1, ZNF687, ZNF691, ZNF691-DT, ZNF692, ZNF692-DT,
ZNF697, ZNF699, ZNF70, ZNF701, ZNF702P, ZNF706, ZNF710, ZNF713, ZNF717, ZNF74, ZNF746, ZNF747, ZNF747-DT, ZNF75D, ZNF761, ZNF763, ZNF765, ZNF767P, ZNF77, ZNF775, ZNF782, ZNF783, ZNF784, ZNF786, ZNF789,
ZNF790, ZNF791, ZNF808, ZNF81, ZNF813, ZNF814, ZNF816, ZNF816-ZNF321P, ZNF821, ZNF827, ZNF829, ZNF839, ZNF84, ZNF84-DT, ZNF843, ZNF860, ZNF862, ZNF865, ZNF875, ZNF890P, ZNF892, ZNG1A, ZNG1E, ZNHIT1, ZNHIT2,
ZNHIT3, ZNRD2, ZNRF1, ZNRF2, ZP3, ZPR1, ZRANB2, ZRANB2-DT, ZRANB3, ZSCAN12, ZSCAN25, ZSCAN29, ZSCAN30, ZSCAN31, ZSCAN32, ZSCAN5A, ZSCAN5A-AS1, ZSWIM4, ZSWIM7, ZW10, ZWILCH, ZWINT, ZXDC, ZYX, ZZEF1,
ZZZ3
